RPL32P3
Homo sapiens, miEAA, NPInter mature

microRNAs (10):
hsa-miR-218-1-3p, hsa-miR-27b-3p, hsa-miR-338-3p, hsa-miR-365a-3p, hsa-miR-365b-3p, hsa-miR-409-5p, hsa-miR-4458, hsa-miR-4770, hsa-miR-506-3p, hsa-miR-532-3p
